# Chromosome Breakage

Organism: Homo sapiens
Source: DisGeNET, all sources
Class: Cell or Molecular Dysfunction

Score 0.3 or more (14):
BRCA1 CAT CD40LG DDX11 DFFB EZH2 GSTM1 H2AX IL4 MYC NFE2L2 SUV39H1 EHMT2 CDKN2B-AS1

Score 0.1 to 0.3 (3):
- BLM (BLM RecQ like helicase)
- ERCC4 (ERCC excision repair 4, endonuclease catalytic subunit)
- FANCL (FA complementation group L)

UMLS: C0376628
